# positive regulation of delayed rectifier potassium channel activity (GO:1902261)

Organism: Rattus norvegicus
Source: miEAA, GO Annotations indirect mature

microRNAs (3):
rno-miR-26b-5p rno-miR-290 rno-miR-543-5p
